Organism: Mus musculus
Source: Mouse Genome Informatics, Mammalian Phenotype annotations of single-gene genotypes

Genes whose perturbation gives this phenotype (13):
- Fgfrl1 (fibroblast growth factor receptor-like 1): Fgfrl1<tm1True>/Fgfrl1<tm1True> PMID:17986259; Fgfrl1<tm1.1Ptew>/Fgfrl1<tm1.1Ptew> PMID:19383940
- Frem1 (Fras1 related extracellular matrix protein 1): Frem1<eyes2>/Frem1<eyes2> PMID:23221805
- Gab1 (growth factor receptor bound protein 2-associated protein 1): Gab1<tm1Wbm>/Gab1<tm1Wbm> PMID:10995442
- Kif7 (kinesin family member 7): Kif7<dda>/Kif7<dda> PMID:23650387
- Lox (lysyl oxidase): Lox<tm1Ikh>/Lox<tm1Ikh> PMID:12473682
- Met (met proto-oncogene, receptor tyrosine kinase): Met<tm1Cbm>/Met<tm1Cbm> PMID:7651534
- Myh10 (myosin, heavy polypeptide 10, non-muscle): Myh10<tm3.1Rsad>/Myh10<tm3.1Rsad> PMID:24825879; Myh10<tm3.1Rsad>/Myh10<+> PMID:24825879
- Nmnat2 (nicotinamide nucleotide adenylyltransferase 2): Nmnat2<Gt(EUCE0262a08)Hmgu>/Nmnat2<Gt(EUCE0262a08)Hmgu> PMID:23946398; Nmnat2<Tn(sb-Tyr)2172.P9KK4BOve>/Nmnat2<Tn(sb-Tyr)2172.P9KK4BOve> PMID:23082226
- Pax3 (paired box 3): Pax3<tm3.1(Pax7)Buck>/Pax3<tm3.1(Pax7)Buck> PMID:15132998; Pax3<tm3.1(Pax7)Buck>/Pax3<Sp> PMID:15132998; Pax3<tm1(cre)Joe>/Pax3<tm1(cre)Joe> PMID:18483623; 1 more
- Pdgfra (platelet derived growth factor receptor, alpha polypeptide): Pdgfra<tm2Sor>/Pdgfra<tm2Sor> PMID:17568391
- Pls3 (plastin 3 (T-isoform)): Pls3<em1Bult>/Pls3<em1Bult> PMID:37751738
- Slit3 (slit guidance ligand 3): Slit3<tm1Dor>/Slit3<tm1Dor> PMID:12702769
- Wt1 (WT1 transcription factor): Wt1<tm1Jae>/Wt1<tm1Jae> PMID:17071579; Wt1<tm1Mlh>/Wt1<tm1Mlh> PMID:18040647; Wt1<tm1Jae>/Wt1<tm1Jae> PMID:27642710

Phenotype: abnormal diaphragm development
malformation or incomplete differentiation of the thin musculomembranous barrier separating the abdominal and thoracic cavities and functioning in respiration
Identifier: MP:0012251
Parent terms: is a abnormal muscle development; is a abnormal diaphragm morphology
